PMC4597608-12979 2015 42 MOESM2 ESM.xls-up Q1 Vs Q3-Unnamed 13
Homo sapiens, Enrichr library Rummagene signatures

Study: PMC4597608
Set type: gene sets mined from supplementary tables of open-access papers
Resource: https://rummagene.com/

Labelled up (388):
TMEM67, MAML3, PRH1, SNX11, PSEN2, ZYG11A, ZFC3H1, ZC3H4, TMEM116, RPL29, LRRK2, RBM27, PCBP2, CDC14C, TRIM24, USP54, NEDD9, MGAT5B, RFWD3, CHST15, ARIH1, PPP4R3A, GLT1D1, SLC22A23, LMF2,
TNPO2, TMX1, RBM5, NUP62CL, POC5, NUP98, HSDL2, MARCHF1, GRK3, SMG6, SLC35F5, STK3, FHIP2A, PI4KA, DENND5B, RAB3GAP1, DLGAP1, HUWE1, PRH2, PRDX3, DACH1, DEPDC1B, SOAT1, BBS4, FAM169A,
MCTP1, TRIP12, AACS, TUBGCP4, TPRA1, CDC14B, TOM1L1, TBC1D23, PCNX1, BICRAL, CEP95, ATP2A2, RAD17, CDIN1, HAUS6, ELP2, RPS19, HMGCS1, SFMBT1, MEIS1, RTN4, ATF6, SLC35F2, SLC16A1, CS,
DLG1, DOCK2, SLC35D4, USP11, GDPD5, MAST1, RTKN, BICD2, SEPTIN10, RNF121, RNF111, NSMCE2, PTPN13, NPLOC4, RPS3A, PRKCB, ZDHHC4, TET2, TBCK, FKBP5, TAF12, SMARCC1, TSEN2, SLC45A4, DDX31,
PIGB, GALNT14, WDR59, DGCR8, EXT1, RDH11, NINL, RCL1, ERGIC1, EXOC4, MPHOSPH8, MAP3K4, ANKRD26, UFD1, PIAS2, EIF4A2, RSBN1L, ETFRF1, ASPHD1, HERC2, MAPDA, MARCHF6, SCARB1, FBXL5, TCF4,
UTP4, HDAC5, VAPA, RABL2A, QSER1, ADK, NFX1, TMEM106B, ARHGAP10, SLC9A1, TM4SF19, ZFYVE27, MC1R, TRMT2B, GALNT17, PGPEP1, PTPRA, CSE1L, AFF4, EIF3L, RPAP2, ITGAV, ST6GAL2, TM7SF3, SND1,
NEK1, RMC1, AGO3, HECTD1, BTBD9, POLR3H, STIM1, ST6GALNAC3, CIB2, TRAK1, RNFT2, ADGRA3, ZRANB1, DNAJC7, PATL1, PSEN1, ERI3, BABAM2, HEATR5A, FAM135A, GRID2, TKT, RAD54L2, CPNE1, WWC2,
LRP6, ATAD2, RABGGTB, FANCA, SLC37A3, WDPCP, APLF, DMC1, ITPK1, PRRC2C, CNPY3, CREB5, CSPP1, ERBB2, ZNF12, ALG8, STT3A, GRHL2, LTBP1, SLC30A7, SANBR, BACE2, LDLRAD4, LDLR, NUP155,
STXBP5, ELF4, VPS13D, PIGN, TBC1D19, SPRED2, BRD9, SETD2, LIG1, SCFD1, POGZ, EMC1, BMP2K, MTRF1, SDHC, SRGAP1, UBAC2, DDX21, HIPK1, FNDC3B, SLC38A1, FBXL17, SATB2, PRB2, FOXRED1,
PRKG1, PRB1, LMF1, SLC33A1, TBC1D1, CPEB3, TMOD3, ARID1B, GNAQ, PRB3, DDX12P, TMEM245, ANK2, RPL27A, ZUP1, WDHD1, ABHD6, SEPHS1, LMTK2, DPH7, XPO6, RAPGEF1, CRIM1, CD276, FBXW11,
MEMO1, DDX11L8, PRB4, IPO7, ADAMTS19, LDAH, TAF4B, NPRL3, ARHGAP17, MAP4K5, FHIP2B, DLC1, RERE, FANCL, SS18, CRPPA, ATRNL1, RABL2B, GAPDH, MPRIP, TTBK2, LRBA, CEP85, FOCAD, TM9SF2,
ZNF532, ZFAT, TADA2A, KIF18B, OSBPL1A, CBFA2T2, BMAL2, PDIA5, NTRK3, YEATS2, KCNQ5, ZNF521, ITGB8, GPT2, SNX7, DCAF1, WAPL, ASAP2, TYK2, BLTP3A, PTBP3, KIF17, SNAPC4, PIPOX, HM13,
TOX2, TBC1D14, MID1, STIL, GK5, NUP160, ASCC3, DHDDS, CDS2, CDC27, HERC4, RBPMS, RABGGTA, PARN, MBNL3, ZNF268, ZNF484, ZMYM2, NASP, GSK3B, CEP97, INTS4, CHCHD3, IL20RB, GGT7,
NUP214, EMC3, LIG3, TFRC, PDE4D, MYH9, DNA2, TM2D1, CAST, TNS2, EML1, PUM1, WDR37, EXOC7, UVRAG, ZNF236, LRIG1, ELP6, ATIC, PPP6R3, SEC24A, EIF2B3, APBB2, POFUT3, SYPL1,
TRAPPC10, ZNF512, DENND1B, SENP5, DYNC2H1, MTREX, RBM33, USP53, DRAM1, STRN, MOCOS, PHEX, LRRC49, SENP6, ARPIN, ACTR2, ANKRD44, GLI1, RPL7A, SFXN5, G3BP1, CDC42BPA, VDAC2, TMEM59, KMT2C,
RB1CC1, TSPAN4, GPHN, ALDH7A1, NUP153, DDX11, MYH14, NID2, MED13, TASOR2, ATP9A, ANKRD12, SCAP
